# Wolfram syndrome

Organism: Homo sapiens
Source: Enrichr library Rare Diseases AutoRIF Gene Lists
Set type: genes associated with a disease
Resource: https://amp.pharm.mssm.edu/geneshot/

Genes (199):
CISD2, IAPP, NDP, TNIP1, INS, CASP3, FOSL1, POMC, PPT1, OPA1, CDKAL1, EPO, SARS1, CLCNKB, AVP, HSD17B4, PTH, XBP1, TRPM8, GIMAP5, TRPM5, CDKN2A, KCNQ1, HLA-A, RYR2,
EFEMP1, FGF21, STAT3, AATF, POLE, TCF7L2, ATP6V1A, HHEX, BECN1, GLP1R, COL9A1, NPS, UBC, SURF1, NAF1, SMURF1, HNF1A, GABRG1, SEMA3E, CLRN1, FAU, YOD1, ERN2, C4B, GABRA3,
EDN3, ABCC8, ANG, SYVN1, SOX2, GRP, COX8A, POLG, SLC2A1, GIP, HARS2, ATP2B2, AQP2, POLR1C, BIK, TXNIP, IGF2BP2, GCKR, HLA-DRB1, CDKN1A, SLC26A4, PCSK1N, AVPR2, GCK, MEN1,
SEMA3D, FST, SRI, POU4F3, AKT1, CIC, CA3, ATP2A2, SLC30A8, RPE, ATF4, APOB, GABRA2, GAL, MBP, GAD1, DENND2B, CTNS, USH1C, ERG, GAD2, FES, CLN3, RHO, SRL,
SLC19A2, CRELD2, DDIT3, USH2A, SEMA3A, LARS1, IDE, CFH, PDX1, RET, CA1, INHBE, VLDLR, CAPN2, TST, CAPNS1, FTO, CIB2, MTHFR, AVPR1A, MAF, CNTNAP2, LUM, WHRN, MYO7A,
HP, CDC42EP5, REN, STH, MYC, RUNX2, HNF4A, TF, STS, CA2, BNIP3, EBP, HERPUD1, HNF1B, JUNB, POLR1D, KCNJ11, LGI1, CRMP1, BCR, NODAL, ATF6, SP1, MT-ND1, BAX,
GABRA4, HLA-DRB4, NLRP3, WFS1, MAL, LETM1, CLPP, EIF4EBP1, AVPR1B, GABRA1, MARCO, HLA-DRB3, SMAD1, TECTA, RHOA, PRKN, SCG5, SP3, LARS2, SNAI2, RND1, ALMS1, GABRB1, EVC, CARS2,
ERN1, GJB6, OPA3, DRD5, HBA1, PCDH15, EIF4E, PDF, GJB2, KLF4, CISD1, COL4A3, CISD3, HLA-B, RGS4, BCL2, PVR, DISC1, COX8C, CDK5, MNT, SEMA3C, CDH23, ABR
